# PCSK2

Organism: Homo sapiens
Source: Harmonizome dataset Pathway Commons Protein-Protein Interactions
Set type: interacting protein
Association: protein-protein associations from low-throughput or high-throughput protein-protein interaction data
Measurement: association by data aggregation

proprotein convertase subtilisin/kexin type 2. This gene encodes a member of the subtilisin-like proprotein convertase family, which includes proteases that process protein and peptide precursors trafficking through regulated or constitutive branches of the secretory pathway. The protein undergoes an initial autocatalytic processing event and interacts with a neuroendocrine secretory protein in the ER, exits the ER and sorts to secretory granules, where it is cleaved and catalytically activated during intracellular transport. The encoded protease is packaged into and activated in dense core secretory granules and expressed in the neuroendocrine system and brain. This gene encodes one of the seven basic amino acid-specific members which cleave their substrates at single or paired basic residues. It functions in the proteolytic activation of polypeptide hormones and neuropeptides precursors. Single nucleotide polymorphisms in this gene may increase susceptibility to myocardial infarction and type 2 diabetes. This gene may also play a role in tumor development and progression. Alternatively spliced transcript variants encoding multiple isoforms have been observed for this gene. [provided by RefSeq, Jan 2014] (NCBI Entrez Gene Database, 5126)

Genes (5):
- IAPP (islet amyloid polypeptide)
- INS (insulin)
- PMCH (pro-melanin concentrating hormone)
- SCG5 (secretogranin V)
- THRA (thyroid hormone receptor alpha)

Link: http://www.ncbi.nlm.nih.gov/gene/5126
